Organism: Homo sapiens
Source: miEAA, GO Annotations indirect mature

microRNAs (132):
- hsa-let-7b-5p
- hsa-miR-10a-5p
- hsa-miR-122-5p
- hsa-miR-1236-3p
- hsa-miR-124-3p
- hsa-miR-1257
- hsa-miR-125a-3p
- hsa-miR-1266-3p
- hsa-miR-1285-3p
- hsa-miR-1292-3p
- hsa-miR-130b-5p
- hsa-miR-150-5p
- hsa-miR-155-3p
- hsa-miR-155-5p
- hsa-miR-15a-5p
- hsa-miR-16-5p
- hsa-miR-181a-2-3p
- hsa-miR-1827
- hsa-miR-185-5p
- hsa-miR-186-3p
- hsa-miR-192-5p
- hsa-miR-193a-5p
- hsa-miR-193b-3p
- hsa-miR-196a-3p
- hsa-miR-212-3p
- hsa-miR-215-5p
- hsa-miR-216b-5p
- hsa-miR-218-5p
- hsa-miR-2276-5p
- hsa-miR-23b-3p
- hsa-miR-26b-5p
- hsa-miR-302b-5p
- hsa-miR-302d-5p
- hsa-miR-30b-5p
- hsa-miR-3136-5p
- hsa-miR-3147
- hsa-miR-3156-3p
- hsa-miR-3187-5p
- hsa-miR-339-5p
- hsa-miR-340-3p
- hsa-miR-3613-3p
- hsa-miR-3685
- hsa-miR-371a-5p
- hsa-miR-371b-5p
- hsa-miR-372-5p
- hsa-miR-373-5p
- hsa-miR-378a-5p
- hsa-miR-3929
- hsa-miR-3934-5p
- hsa-miR-4252
- hsa-miR-4301
- hsa-miR-4302
- hsa-miR-4425
- hsa-miR-4439
- hsa-miR-4445-3p
- hsa-miR-4478
- hsa-miR-4635
- hsa-miR-4637
- hsa-miR-4649-3p
- hsa-miR-4659a-3p
- hsa-miR-4659b-3p
- hsa-miR-4722-5p
- hsa-miR-4753-3p
- hsa-miR-4755-3p
- hsa-miR-4778-3p
- hsa-miR-4793-3p
- hsa-miR-485-5p
- hsa-miR-498-5p
- hsa-miR-5003-5p
- hsa-miR-5006-5p
- hsa-miR-500b-3p
- hsa-miR-508-5p
- hsa-miR-516a-3p
- hsa-miR-5189-5p
- hsa-miR-520g-3p
- hsa-miR-520h
- hsa-miR-532-3p
- hsa-miR-548aa
- hsa-miR-548ac
- hsa-miR-548ae-3p
- hsa-miR-548ah-3p
- hsa-miR-548aj-3p
- hsa-miR-548al
- hsa-miR-548am-3p
- hsa-miR-548ap-3p
- hsa-miR-548aq-3p
- hsa-miR-548bb-3p
- hsa-miR-548c-3p
- hsa-miR-548d-3p
- hsa-miR-548h-3p
- hsa-miR-548j-3p
- hsa-miR-548t-3p
- hsa-miR-548x-3p
- hsa-miR-548z
- hsa-miR-5585-3p
- hsa-miR-605-5p
- hsa-miR-612
- hsa-miR-616-5p
- hsa-miR-640
- hsa-miR-642a-5p
- hsa-miR-6512-3p
- hsa-miR-661
- hsa-miR-665
- hsa-miR-6720-5p
- hsa-miR-6777-3p
- hsa-miR-6778-3p
- hsa-miR-6790-3p
- hsa-miR-6808-5p
- hsa-miR-6817-3p
- hsa-miR-6821-3p
- hsa-miR-6827-3p
- hsa-miR-6849-3p
- hsa-miR-6860
- hsa-miR-6873-3p
- hsa-miR-6875-3p
- hsa-miR-6884-5p
- hsa-miR-6892-3p
- hsa-miR-6893-5p
- hsa-miR-7110-3p
- hsa-miR-7152-5p
- hsa-miR-7159-3p
- hsa-miR-7160-5p
- hsa-miR-764
- hsa-miR-766-3p
- hsa-miR-7703
- hsa-miR-8485
- hsa-miR-877-3p
- hsa-miR-891b
- hsa-miR-93-5p
- hsa-miR-939-3p
- hsa-miR-940
- hsa-miR-943

microRNA set: glomerular basement membrane development (GO:0032836)
